Gene list: GOBP_IMPORT_ACROSS_PLASMA_MEMBRANE
Species: Homo sapiens
Database: MSigDB 2026.2.Hs, GO biological process
Description: import across plasma membrane
Exact source: GO:0098739

Members (281):
ABCC8 ABCC9 ACACB ACE2 ACSL1 ACSL5 ADIPOQ AKAP5 AKT1 AKT2 ANK2 APPL1 APPL2 AQP8 ARL6IP1 ARL6IP5 ARPP19 ASIC5 ATP12A ATP1A1 ATP1A2 ATP1A3 ATP1A4 ATP1B1 ATP1B2
ATP1B3 ATP2B4 ATP4A ATP4B C1QTNF12 CACNA1A CACNA1B CACNA1C CACNA1D CACNA1E CACNA1F CACNA1G CACNA1H CACNA1I CACNA1S CACNA2D1 CAPN10 CARTPT CD36 CERS1 CLTCL1 CLTRN CNGA3 CREBL2 CYBRD1
DHRS7C DLG1 ENPP1 ERFE FGF19 FGF21 FXYD1 FXYD2 FXYD3 FXYD4 FXYD5 FXYD6 FXYD7 FYN GRB10 GRM6 GSK3A HCN1 HCN2 HCN3 HCN4 HNF1A IFNG IGF1 INS
INSR IRS1 IRS2 ISCU ITGB1 ITLN1 KCNE2 KCNH2 KCNJ1 KCNJ10 KCNJ11 KCNJ12 KCNJ13 KCNJ14 KCNJ15 KCNJ16 KCNJ18 KCNJ2 KCNJ3 KCNJ4 KCNJ5 KCNJ6 KCNJ8 KCNJ9 KCNK9
KCNN4 KCNQ1 LCN2 LEP LRP2 LRRC8A LRRC8B LRRC8C LRRC8E MIR103A1 MIR107 MIR143 MIR200C MIR208A MIR208B MIR210 MIR223 MIR24-1 MIR26A1 MIR30D MIR448 MS4A1 NALF1 NALF2 NEDD4L
NFE2L2 NHERF1 NTSR1 OCLN OPN3 OSBPL8 P2RX1 P2RX5 PCSK9 PDZK1IP1 PEA15 PER2 PID1 PIK3R1 PLA2G1B POU4F2 PPP3CA PPP3CB PPP3CC PPP3R1 PPP3R2 PRKAG2 PRKCI PRNP PTH
PTPN11 RAB4B RAP1A RGS2 RGS4 RHOQ RTN2 SCNN1A SCNN1B SCNN1D SCNN1G SELENOS SHOC2 SIRT6 SLC12A2 SLC12A4 SLC12A6 SLC12A7 SLC15A1 SLC15A2 SLC15A3 SLC15A4 SLC16A2 SLC17A8 SLC19A1
SLC1A1 SLC1A2 SLC1A3 SLC1A4 SLC1A5 SLC1A6 SLC22A2 SLC22A4 SLC24A1 SLC24A2 SLC24A4 SLC25A27 SLC27A1 SLC27A4 SLC28A1 SLC2A1 SLC2A10 SLC2A11 SLC2A14 SLC2A2 SLC2A3 SLC2A4 SLC2A5 SLC2A7 SLC2A9
SLC30A1 SLC30A5 SLC30A8 SLC34A1 SLC36A1 SLC36A4 SLC38A1 SLC38A2 SLC38A3 SLC38A4 SLC38A5 SLC39A1 SLC39A10 SLC39A11 SLC39A12 SLC39A14 SLC39A2 SLC39A3 SLC39A4 SLC39A5 SLC39A6 SLC39A8 SLC3A2 SLC43A1 SLC43A2
SLC46A1 SLC46A2 SLC47A1 SLC5A1 SLC5A2 SLC5A3 SLC5A4 SLC5A6 SLC60A2 SLC6A1 SLC6A13 SLC6A14 SLC6A19 SLC6A20 SLC6A5 SLC6A6 SLC6A7 SLC6A9 SLC7A1 SLC7A10 SLC7A11 SLC7A2 SLC7A3 SLC7A4 SLC7A5
SLC7A6 SLC7A7 SLC7A8 SLC8A1 SLC8A3 SLC9A1 SLC9A2 SLC9A3 SLC9A4 SLC9A5 SLC9A6 SLC9A7 SLC9A9 SLC9C1 SLC9C2 SORBS1 STK39 THBS1 TNF TRARG1 TRPM1 TRPM2 TRPM4 TRPV1 TRPV2
TRPV3 TRPV4 TRPV5 TRPV6 TSPO2 ZDHHC7
